Organism: Rattus norvegicus
Source: Gene Ontology annotations
Aspect: cellular component
Evidence codes: IBA biological aspect of ancestor; IEA electronic annotation; ISO sequence orthology

Genes annotated directly (1):
- Sgce: part of, IEA; IBA; ISO

Genes annotated directly: part of, IEA; ISO (5):
Sgca Sgcb Sgcd Sgcg Sgcz

GO term: sarcoglycan complex
A protein complex formed of four sarcoglycans plus sarcospan; there are six known sarcoglycans: alpha-, beta-, gamma-, delta-, epsilon- and zeta-sarcoglycan; all are N-glycosylated single-pass transmembrane proteins. The sarcoglycan-sarcospan complex is a subcomplex of the dystrophin glycoprotein complex, and is fixed to the dystrophin axis by a lateral association with the dystroglycan complex.
Identifier: GO:0016012
Synonyms: sarcoglycan-sarcospan complex
Parent terms: is a plasma membrane protein complex; part of dystroglycan complex
